Pathway Commons Protein-Protein Interactions
Organism: Homo sapiens
Source: Harmonizome
Protein-protein interactions from low-throughput or high-throughput studies aggregated by Pathway Commons from the following databases: Reactome, NCI Pathways, PhosphoSite, HumanCyc, HPRD, PANTHER, DIP, BioGRID, IntAct, BIND, Transfac, MiRTarBase, Drugbank, Recon X, Comparative Toxicogenomics Database, and KEGG

LIME1: GRB2, LCK, LYN, PLCG2
  Lck interacting transmembrane adaptor 1. This gene encodes a transmembrane adaptor protein that links the T and B-cell receptor stimulation to downstream signaling pathways via its association with the Src family kinases Lck and Lyn, respectively. Alternative splicing of this gene results in multiple transcript variants. [provided by RefSeq, Mar 2015] (NCBI Entrez Gene Database, 54923)
UTF1: ATF2, SOX10, SOX8, TAF1
  undifferentiated embryonic cell transcription factor 1.  (NCBI Entrez Gene Database, 8433)
TSPYL5: NRF1, UBC, USP7
  TSPY-like 5.  (NCBI Entrez Gene Database, 85453)
KCTD1: CTNNB1, PROP1, SUMO2, TFAP2A, TFAP2B, TFAP2C
  potassium channel tetramerization domain containing 1.  (NCBI Entrez Gene Database, 284252)
GJB5: GSK3B, MED1, MYL2, PCGF2, TRIM2
  gap junction protein, beta 5, 31.1kDa. This gene encodes a member of the beta-type (group I) connexin family. The encoded protein is a gap junction protein involved in intercellular communication related to epidermal differentiation and environmental sensing. This gene has been linked to non-small cell lung cancer. [provided by RefSeq, Nov 2012] (NCBI Entrez Gene Database, 2709)
CYB5D1: DCUN1D1
  cytochrome b5 domain containing 1.  (NCBI Entrez Gene Database, 124637)
MPZ: CCP110, PINX1, PMP22, PSMB3
  myelin protein zero. This gene encodes a major structural protein of peripheral myelin. Mutations in this gene result in the autosomal dominant form of Charcot-Marie-Tooth disease type 1 and other polyneuropathies. [provided by RefSeq, Apr 2010] (NCBI Entrez Gene Database, 4359)
TNFAIP8L2: RAC1, RAC2, UBC
  tumor necrosis factor, alpha-induced protein 8-like 2.  (NCBI Entrez Gene Database, 79626)
WDR87: HNF4A, UBC
  WD repeat domain 87.  (NCBI Entrez Gene Database, 83889)
KCTD8: HSP90AA1, HSP90AB1
  potassium channel tetramerization domain containing 8.  (NCBI Entrez Gene Database, 386617)
TP53INP2: GABARAPL2
  tumor protein p53 inducible nuclear protein 2.  (NCBI Entrez Gene Database, 58476)
THTPA: KDM5C, TRMT1L, UBA5, UBC, USP5, USP7
  thiamine triphosphatase. This gene encodes an enzyme which catalyzes the biosynthesis of thiamine disphophate (vitamin B1) by hydrolysis of thiamine triphosphate. Alternative splicing results in multiple transcript variants. [provided by RefSeq, Dec 2011] (NCBI Entrez Gene Database, 79178)
SPATC1: CDC20, CDC27, TUBG1
  spermatogenesis and centriole associated 1.  (NCBI Entrez Gene Database, 375686)
TUBD1: HNF4A, NRF1, SOCS6, TOP1, UBC
  tubulin, delta 1.  (NCBI Entrez Gene Database, 51174)
ZNF140: CAND1, MYC, TRIM28
  zinc finger protein 140.  (NCBI Entrez Gene Database, 7699)
PLD4: ITPR1, ITPR2, ITPR3, UBC
  phospholipase D family, member 4.  (NCBI Entrez Gene Database, 122618)
HEATR5A: GTF2H3, NUP62, UBC
  HEAT repeat containing 5A.  (NCBI Entrez Gene Database, 25938)
IGSF6: APP
  immunoglobulin superfamily, member 6.  (NCBI Entrez Gene Database, 10261)
ZNF257: UBC
  zinc finger protein 257.  (NCBI Entrez Gene Database, 113835)
ACCS: FBF1, HNF4A
  1-aminocyclopropane-1-carboxylate synthase homolog (Arabidopsis)(non-functional).  (NCBI Entrez Gene Database, 84680)
ILDR2: SFN, UBC
  immunoglobulin-like domain containing receptor 2.  (NCBI Entrez Gene Database, 387597)
NME5: DYDC1, DYDC2, RELA
  NME/NM23 family member 5.  (NCBI Entrez Gene Database, 8382)
NDUFC1: MAX, TAF1
  NADH dehydrogenase (ubiquinone) 1, subcomplex unknown, 1, 6kDa. The encoded protein is a subunit of the NADH:ubiquinone oxidoreductase (complex I), the first enzyme complex in the electron transport chain located in the inner mitochondrial membrane. Alternative splicing results in multiple transcript variants. [provided by RefSeq, May 2010] (NCBI Entrez Gene Database, 4717)
FANK1: COPS5, LZTR1
  fibronectin type III and ankyrin repeat domains 1.  (NCBI Entrez Gene Database, 92565)
ADCK5: HSPA6, NRF1, RHOD
  aarF domain containing kinase 5.  (NCBI Entrez Gene Database, 203054)
CMKLR1: TPST1, TPST2
  chemerin chemokine-like receptor 1.  (NCBI Entrez Gene Database, 1240)
ORMDL2: HNF4A, UBC
  ORMDL sphingolipid biosynthesis regulator 2.  (NCBI Entrez Gene Database, 29095)
ZNF558: APOE, EXOSC5
  zinc finger protein 558.  (NCBI Entrez Gene Database, 148156)
RAB37: EWSR1, RAB5A, RIMS1, UBC
  RAB37, member RAS oncogene family. Rab proteins are low molecular mass GTPases that are critical regulators of vesicle trafficking. For additional background information on Rab proteins, see MIM 179508.[supplied by OMIM, Apr 2006] (NCBI Entrez Gene Database, 326624)
PNOC: OPRL1
  prepronociceptin.  (NCBI Entrez Gene Database, 5368)
